# Nfkb1 (nuclear factor of kappa light polypeptide gene enhancer in B cells 1, p105)

Organism: Mus musculus
Source: TransmiR v3, literature

Activated microRNAs (7):
- mmu-let-7a-1: PMID 24240124
- mmu-let-7f-1: dendritic epidermal T cells, ChIP; PMID 36120949
- mmu-mir-21: PMID 25000291
- mmu-mir-214: PMID 26171727
- mmu-mir-3077: PMID 23598412
- mmu-mir-466i: PMID 26283478
- mmu-mir-705: PMID 23598412

Repressed microRNAs (2):
- mmu-mir-143: BV2, ChIP; PMID 30394308
- mmu-mir-155: PMID 26538391

microRNAs reported both ways (1):
- mmu-mir-146a: L929, ChIP; PMID 21981419, 26538391, 30018336
